Organism: Schizosaccharomyces pombe
Source: Gene Ontology annotations
Aspect: biological process
Evidence codes: IBA biological aspect of ancestor; IDA direct assay; IEA electronic annotation

Genes annotated directly (7):
- zwf1 (glucose-6-phosphate 1-dehydrogenase): involved in, IEA; IBA
- gpd3 (glyceraldehyde 3-phosphate dehydrogenase Gpd3): involved in, IEA
- hxk2 (hexokinase 2): involved in, IBA
- gcd1 (glucose-6-phosphate 1-dehydrogenase): involved in, IEA; IBA
- hxk1 (hexokinase 1): involved in, IDA PMID:9790975; IBA; IEA
- tdh1 (glyceraldehyde-3-phosphate dehydrogenase Tdh1): involved in, IEA
- SPOM_SPAC3C7.13C (glucose-6-phosphate 1-dehydrogenase): involved in, IEA; IBA

Further genes annotated to more specific terms (11):
eno101, eno102, fba1, fbp1, gpm1, pfk1, pgi1, pgk1, pyk1, pyr1, tpi1

GO term: glucose metabolic process
The chemical reactions and pathways involving glucose, the aldohexose gluco-hexose. D-glucose is dextrorotatory and is sometimes known as dextrose; it is an important source of energy for living organisms and is found free as well as combined in homo- and hetero-oligosaccharides and polysaccharides.
Identifier: GO:0006006
Synonyms: cellular glucose metabolic process; glucose metabolism
Parent terms: is a hexose metabolic process
Child terms with annotated genes: glucose catabolic process (13); gluconeogenesis (7)
